SLC1A7
Homo sapiens, Harmonizome dataset Pathway Commons Protein-Protein Interactions

solute carrier family 1 (glutamate transporter), member 7.  (NCBI Entrez Gene Database, 6512)

Link: http://www.ncbi.nlm.nih.gov/gene/6512
Set type: interacting protein
Association: protein-protein associations from low-throughput or high-throughput protein-protein interaction data
Measurement: association by data aggregation

Genes (15):
- ACTN2 (actinin alpha 2)
- AKAP9 (A-kinase anchoring protein 9)
- CAMK2A (calcium/calmodulin dependent protein kinase II alpha)
- CAMK2B (calcium/calmodulin dependent protein kinase II beta)
- CAMK2D (calcium/calmodulin dependent protein kinase II delta)
- CAMK2G (calcium/calmodulin dependent protein kinase II gamma)
- DLG4 (discs large MAGUK scaffold protein 4)
- GRIN1 (glutamate ionotropic receptor NMDA type subunit 1)
- GRIN2A (glutamate ionotropic receptor NMDA type subunit 2A)
- GRIN2B (glutamate ionotropic receptor NMDA type subunit 2B)
- GRIN2C (glutamate ionotropic receptor NMDA type subunit 2C)
- GRIN2D (glutamate ionotropic receptor NMDA type subunit 2D)
- NEFL (neurofilament light chain)
- SNTA1 (syntrophin alpha 1)
- ZNF420 (zinc finger protein 420)
